Organism: Homo sapiens
Source: DisGeNET, all sources
Class: Disease or Syndrome

Score below 0.1, mostly text-mined (12):
LGALS3, ADRB2, AGT, CDKN1B, CHGA, IGFBP7, MCAM, SERPINA5, SLC5A2, TIMP2, BAG3, SIRT1

Disease: Decompensated cardiac failure
UMLS: C0581377
